Organism: Danio rerio
Source: FishEnrichr library GO Biological Process GeneRIF Predicted zscore
Set type: genes predicted for the term from their co-expression with genes already linked to it

Genes (92):
- actc2 (actin, alpha, cardiac muscle 2)
- actn2b (actinin, alpha 2b)
- adgrg6 (adhesion G protein-coupled receptor G6)
- ahr2 (aryl hydrocarbon receptor 2)
- ajuba (ajuba LIM protein)
- and2 (actinodin2)
- arf1 (ARF GTPase 1)
- bmp4 (bone morphogenetic protein 4)
- cdon (cell adhesion associated, oncogene regulated)
- cfl1l (cofilin 1 (non-muscle), like)
- col12a1a (collagen, type XII, alpha 1a)
- col12a1b (collagen, type XII, alpha 1b)
- col18a1a (collagen type XVIII alpha 1 chain a)
- col1a1a (collagen, type I, alpha 1a)
- col1a1b (collagen, type I, alpha 1b)
- col4a5 (collagen type IV alpha 5 chain)
- col4a6 (collagen, type IV, alpha 6)
- crabp2a (cellular retinoic acid binding protein 2, a)
- cyp26a1 (cytochrome P450 family 26 subfamily A member 1)
- dlx3b (distal-less homeobox 3b)
- dtnba (dystrobrevin, beta a)
- dvl2 (dishevelled segment polarity protein 2)
- egfl6 (EGF like domain multiple 6)
- etv4 (ETS variant transcription factor 4)
- fbl (fibrillarin rRNA 2'-O-methyltransferase)
- fbln1 (fibulin 1)
- fgf10a (fibroblast growth factor 10a)
- fgf3 (fibroblast growth factor 3)
- fgfr1a (fibroblast growth factor receptor 1a)
- fras1 (Fraser extracellular matrix complex subunit 1)
- frem1a (Fras1 related extracellular matrix 1a)
- frem2a (FRAS1 related extracellular matrix 2a)
- fzd2 (frizzled class receptor 2)
- gata5 (GATA binding protein 5)
- gata6 (GATA binding protein 6)
- gpc4 (glypican 4)
- gsc (goosecoid)
- hmcn2 (hemicentin 2)
- hspb11 (heat shock protein, alpha-crystallin-related, b11)
- hspb7 (heat shock protein family B (small) member 7)
- id1 (inhibitor of DNA binding 1, HLH protein)
- ism1 (isthmin 1)
- itga5 (integrin subunit alpha 5)
- itga8 (integrin subunit alpha 8)
- jam3b (junctional adhesion molecule 3b)
- kcnh6a (potassium voltage-gated channel subfamily H member 6a)
- klf6a (KLF transcription factor 6a)
- ldb3a (LIM domain binding 3a)
- lrrc39 (leucine rich repeat containing 39)
- lum (lumican)
- mical2a (microtubule associated monooxygenase, calponin and LIM domain containing 2a)
- mmp11a (matrix metallopeptidase 11a)
- mmp11b (matrix metallopeptidase 11b)
- mmp14a (matrix metallopeptidase 14a (membrane-inserted))
- mustn1b (musculoskeletal, embryonic nuclear protein 1b)
- myo18ab (myosin XVIIIA b)
- myo1ea (myosin IEa)
- net1 (neuroepithelial cell transforming 1)
- nppa (natriuretic peptide A)
- nppb (natriuretic peptide B)
- nxt2 (nuclear transport factor 2-like export factor 2)
- plod1a (procollagen-lysine, 2-oxoglutarate 5-dioxygenase 1a)
- popdc2 (popeye domain cAMP effector 2)
- ppp2r3a (protein phosphatase 2, regulatory subunit B'', alpha)
- ppp3ca (protein phosphatase 3, catalytic subunit, alpha isozyme)
- rnf207b (ring finger protein 207b)
- rock2a (rho-associated, coiled-coil containing protein kinase 2a)
- ror2 (receptor tyrosine kinase-like orphan receptor 2)
- septin9a (septin 9a)
- sfrp1a (secreted frizzled-related protein 1a)
- slc16a1b (solute carrier family 16 member 1b)
- slc43a1a (solute carrier family 43 member 1a)
- smo (smoothened, frizzled class receptor)
- snai1a (snail family zinc finger 1a)
- sp9 (sp9 transcription factor)
- sparc (secreted protein, acidic, cysteine-rich (osteonectin))
- tbx20 (T-box transcription factor 20)
- tfap2c (transcription factor AP-2 gamma (activating enhancer binding protein 2 gamma))
- thbs4b (thrombospondin 4b)
- tnnt2a (troponin T type 2a (cardiac))
- tpm4a (tropomyosin 4a)
- trim63a (tripartite motif containing 63a)
- twist3 (twist3)
- uba5 (ubiquitin-like modifier activating enzyme 5)
- uqcrb (ubiquinol-cytochrome c reductase binding protein)
- vap (vascular associated protein)
- vwa2 (von Willebrand factor A domain containing 2)
- wls (Wnt ligand secretion mediator)
- wnt5a (wingless-type MMTV integration site family, member 5a)
- wnt5b (wingless-type MMTV integration site family, member 5b)
- yap1 (Yes1 associated transcriptional regulator)
- ybx1 (Y box binding protein 1)

Set: embryonic limb morphogenesis (GO:0030326)
